# Liposarcoma, well differentiated

Organism: Homo sapiens
Source: DisGeNET, all sources
Class: Neoplastic Process

Score 0.3 or more (6):
CDK4, MDM2, HMGA2, FASN, NF1, YEATS4

Score below 0.1, mostly text-mined (48):
- CDKN2A (cyclin dependent kinase inhibitor 2A)
- H3P10 (H3 histone pseudogene 10)
- CPM (carboxypeptidase M)
- DDIT3 (DNA damage inducible transcript 3)
- TP53 (tumor protein p53)
- KNTC1 (kinetochore associated 1)
- FRS2 (fibroblast growth factor receptor substrate 2)
- FUS (FUS DNA/RNA binding protein)
- JUN (Jun proto-oncogene, AP-1 transcription factor subunit)
- MKI67 (marker of proliferation Ki-67)
- MIB1 (MIB E3 ubiquitin protein ligase 1)
- ACTB (actin beta)
- AKT1 (AKT serine/threonine kinase 1)
- AKT2 (AKT serine/threonine kinase 2)
- ALPP (alkaline phosphatase, placental)
- ATHS (atherosclerosis susceptibility (lipoprotein associated))
- CAV1 (caveolin 1)
- CD34 (CD34 molecule)
- CEBPA (CCAAT enhancer binding protein alpha)
- DES (desmin)
- EGFR (epidermal growth factor receptor)
- MLANA (melan-A)
- HTC2 (hypertrichosis 2 (generalized, congenital))
- IGF1R (insulin like growth factor 1 receptor)
- LPP (LIM domain containing preferred translocation partner in lipoma)
- DDR2 (discoidin domain receptor tyrosine kinase 2)
- PALM (paralemmin)
- PDGFRA (platelet derived growth factor receptor alpha)
- PLIN1 (perilipin 1)
- RB1 (RB transcriptional corepressor 1)
- TSPAN31 (tetraspanin 31)
- SLPI (secretory leukocyte peptidase inhibitor)
- STAT6 (signal transducer and activator of transcription 6)
- SYT1 (synaptotagmin 1)
- TAFAZZIN (tafazzin, phospholipid-lysophospholipid transacylase)
- TIMP4 (TIMP metallopeptidase inhibitor 4)
- TYRO3 (TYRO3 protein tyrosine kinase)
- PAX8 (paired box 8)
- CAVIN2 (caveolae associated protein 2)
- YAP1 (Yes1 associated transcriptional regulator)
- CCL27 (C-C motif chemokine ligand 27)
- ATRNL1 (attractin like 1)
- PDLIM3 (PDZ and LIM domain 3)
- NANS (N-acetylneuraminate synthase)
- MOV10L1 (Mov10 like RNA helicase 1)
- NAT10 (N-acetyltransferase 10)
- ASRGL1 (asparaginase and isoaspartyl peptidase 1)
- CHAMP1 (chromosome alignment maintaining phosphoprotein 1)

UMLS: C1370889
